Organism: Homo sapiens
Source: CellMarker 2.0
Tissue: Adrenal gland
Condition: Neuroblastoma

Marker genes (2):
- CYP11B1 (cytochrome P450 family 11 subfamily B member 1): experiment (PMID 34493726)
- STAR (steroidogenic acute regulatory protein): experiment (PMID 34493726)

Cell type: Zona fasciculata cell, Adrenal gland, Neuroblastoma
Papers: Single-nuclei transcriptomes from human adrenal gland reveal distinct cellular identities of low and high-risk neuroblastoma tumors. Nature communications 2021 (PMID 34493726)
